GO term: omega-3 fatty acid desaturase activity
Species: Candida albicans SC5314
Database: Gene Ontology annotations
Description: Catalysis of the introduction of an omega-3 double bond into the fatty acid hydrocarbon chain.
Identifier: GO:0042389
Parent terms: is a oxidoreductase activity, acting on paired donors, with incorporation or reduction of molecular oxygen
Aspect: molecular function
Evidence codes: IMP mutant phenotype

Genes annotated directly (1):
- FAD3 (Fad3p): enables, IMP PMID:16622072
